# peptide biosynthetic process (GO:0043043)

Organism: Mus musculus
Source: miEAA, GO Annotations indirect mature

microRNAs (32):
- mmu-miR-466a-3p
- mmu-let-7b-5p
- mmu-miR-344d-3p
- mmu-miR-466d-5p
- mmu-miR-669m-5p
- mmu-miR-19b-3p
- mmu-miR-466j
- mmu-miR-344e-3p
- mmu-miR-17-5p
- mmu-miR-467f
- mmu-miR-136-5p
- mmu-miR-466h-5p
- mmu-miR-149-5p
- mmu-miR-466d-3p
- mmu-miR-297b-3p
- mmu-miR-210-3p
- mmu-miR-466f
- mmu-miR-466n-3p
- mmu-miR-3065-5p
- mmu-miR-466k
- mmu-miR-9-5p
- mmu-miR-466i-5p
- mmu-miR-467g
- mmu-miR-466m-5p
- mmu-miR-669m-3p
- mmu-miR-466n-5p
- mmu-miR-466l-5p
- mmu-miR-543-3p
- mmu-miR-340-5p
- mmu-miR-410-3p
- mmu-miR-466e-3p
- mmu-miR-31-5p
